Disease: Cartilage Fractures
Species: Homo sapiens
Database: Rat Genome Database disease ontology annotations
Description: Breaks in CARTILAGE.
Identifier: DOID:9008193
Synonyms: Cartilage Fracture
Parent terms: is a Wounds and Injuries
Evidence codes: IDA direct assay

Genes annotated directly (1):
- BMP4 (bone morphogenetic protein 4): treatment, IDA PMID:19035511
